Disease: Mullerian aplasia
Species: Homo sapiens
Database: DisGeNET, all sources
UMLS: C0431637
Class: Congenital Abnormality

Score below 0.1, mostly text-mined (10):
- GALT (galactose-1-phosphate uridylyltransferase)
- LHX1 (LIM homeobox 1)
- SHOX (SHOX homeobox)
- TBX6 (T-box transcription factor 6)
- HNF1B (HNF1 homeobox B)
- TSPY1 (testis specific protein Y-linked 1)
- MKKS (MKKS centrosomal shuttling protein)
- WNT4 (Wnt family member 4)
- MKS1 (MKS transition zone complex subunit 1)
- H19-ICR
